# phosphoribosylformylglycinamidine cyclo-ligase activity

Organism: Escherichia coli K-12
Source: Gene Ontology annotations
Aspect: molecular function
Evidence codes: IBA biological aspect of ancestor; IDA direct assay; IEA electronic annotation

Catalysis of the reaction: 2-(formamido)-N(1)-(5-phospho-D-ribosyl)acetamidine + ATP = 5-amino-1-(5-phospho-D-ribosyl)imidazole + ADP + 2 H+ + phosphate.

Genes annotated directly (1):
- purM (phosphoribosylformylglycinamide cyclo-ligase): enables, IDA PMID:3530323; IEA; IBA

Identifier: GO:0004641
Parent terms: is a cyclo-ligase activity
